osteoclast stem cell
Homo sapiens, Harmonizome dataset TISSUES Text-mining Tissue Protein Expression Evidence Scores

Set type: tissue
Association: protein-tissue associations from automated text-mining of biomedical literature
Measurement: association by text-mining

Genes (42):
ACP3, TNFSF11, NFATC2IP, NFATC1, TNFRSF11B, TRAF6, DCSTAMP, CSF1R, TNFRSF11A, DCTN2, CALCR, TRAF5, ACP5, CTSK, ADAM8, SIAH1, NFATC2, CLIP1, ADAM12, GAB2, TRPV5, PTH, DCTN1, GLO1, CEACAM8,
CYLD, BGLAP, ID2, TNF, FOSL1, MAPK9, MAPK8, CSF1, IL6, JUN, SDC2, TYRO3, DKK1, CALCA, PDE4A, SMAD7, CAMP
